# DG(18:3(9Z,12Z,15Z)/18:3(9Z,12Z,15Z)/0:0)

Organism: Homo sapiens
Source: Harmonizome dataset HMDB Metabolites of Enzymes
Set type: metabolite
Association: protein-metabolite associations by manual literature curation
Measurement: association by literature curation

Genes (120):
- AGK (acylglycerol kinase)
- AKAP13 (A-kinase anchoring protein 13)
- ARAF (A-Raf proto-oncogene, serine/threonine kinase)
- ARHGAP29 (Rho GTPase activating protein 29)
- ARHGAP45 (Rho GTPase activating protein 45)
- ARHGEF2 (Rho/Rac guanine nucleotide exchange factor 2)
- ARHGEF28 (Rho guanine nucleotide exchange factor 28)
- AWAT1 (acyl-CoA wax alcohol acyltransferase 1)
- AWAT2 (acyl-CoA wax alcohol acyltransferase 2)
- BRAF (B-Raf proto-oncogene, serine/threonine kinase)
- CDC42BPA (CDC42 binding protein kinase alpha)
- CDC42BPB (CDC42 binding protein kinase beta)
- CDC42BPG (CDC42 binding protein kinase gamma)
- CDIPT (CDP-diacylglycerol--inositol 3-phosphatidyltransferase)
- CDS1 (CDP-diacylglycerol synthase 1)
- CDS2 (CDP-diacylglycerol synthase 2)
- CEL (carboxyl ester lipase)
- CHN1 (chimerin 1)
- CHN2 (chimerin 2)
- CHPT1 (choline phosphotransferase 1)
- CIT (citron rho-interacting serine/threonine kinase)
- DAGLA (diacylglycerol lipase alpha)
- DAGLB (diacylglycerol lipase beta)
- DEF8 (differentially expressed in FDCP 8 homolog)
- DGAT1 (diacylglycerol O-acyltransferase 1)
- DGAT2 (diacylglycerol O-acyltransferase 2)
- DGAT2L6 (diacylglycerol O-acyltransferase 2 like 6)
- DGKA (diacylglycerol kinase alpha)
- DGKB (diacylglycerol kinase beta)
- DGKD (diacylglycerol kinase delta)
- DGKE (diacylglycerol kinase epsilon)
- DGKG (diacylglycerol kinase gamma)
- DGKH (diacylglycerol kinase eta)
- DGKI (diacylglycerol kinase iota)
- DGKK (diacylglycerol kinase kappa)
- DGKQ (diacylglycerol kinase theta)
- DGKZ (diacylglycerol kinase zeta)
- GAL3ST1 (galactose-3-O-sulfotransferase 1)
- GMIP (GEM interacting protein)
- KSR1 (kinase suppressor of ras 1)
- KSR2 (kinase suppressor of ras 2)
- LIPC (lipase C, hepatic type)
- LIPE (lipase E, hormone sensitive type)
- LIPF (lipase F, gastric type)
- LIPG (lipase G, endothelial type)
- LPL (lipoprotein lipase)
- MOGAT1 (monoacylglycerol O-acyltransferase 1)
- MOGAT2 (monoacylglycerol O-acyltransferase 2)
- MOGAT3 (monoacylglycerol O-acyltransferase 3)
- MYO9A (myosin IXA)
- MYO9B (myosin IXB)
- PCYT1A (phosphate cytidylyltransferase 1A, choline)
- PDZD8 (PDZ domain containing 8)
- PGS1 (phosphatidylglycerophosphate synthase 1)
- PITPNM1 (phosphatidylinositol transfer protein membrane associated 1)
- PLCB1 (phospholipase C beta 1)
- PLCB2 (phospholipase C beta 2)
- PLCB3 (phospholipase C beta 3)
- PLCB4 (phospholipase C beta 4)
- PLCD1 (phospholipase C delta 1)
- PLCD3 (phospholipase C delta 3)
- PLCD4 (phospholipase C delta 4)
- PLCE1 (phospholipase C epsilon 1)
- PLCG1 (phospholipase C gamma 1)
- PLCG2 (phospholipase C gamma 2)
- PLCH1 (phospholipase C eta 1)
- PLCH2 (phospholipase C eta 2)
- PLCZ1 (phospholipase C zeta 1)
- PLEKHM1 (pleckstrin homology and RUN domain containing M1)
- PLEKHM1P1 (pleckstrin homology and RUN domain containing M1 pseudogene 1)
- PLEKHM3 (pleckstrin homology domain containing M3)
- PLPP1 (phospholipid phosphatase 1)
- PLPP2 (phospholipid phosphatase 2)
- PLPP3 (phospholipid phosphatase 3)
- PNLIP (pancreatic lipase)
- PNLIPRP1 (pancreatic lipase related protein 1)
- PNLIPRP2 (pancreatic lipase related protein 2 (gene/pseudogene))
- PNLIPRP3 (pancreatic lipase related protein 3)
- PNPLA2 (patatin like domain 2, triacylglycerol lipase)
- PNPLA3 (patatin like domain 3, 1-acylglycerol-3-phosphate O-acyltransferase)
- PNPLA4 (patatin like domain 4, phospholipase and triacylglycerol lipase)
- PRKCA (protein kinase C alpha)
- PRKCB (protein kinase C beta)
- PRKCD (protein kinase C delta)
- PRKCE (protein kinase C epsilon)
- PRKCG (protein kinase C gamma)
- PRKCH (protein kinase C eta)
- PRKCI (protein kinase C iota)
- PRKCQ (protein kinase C theta)
- PRKCZ (protein kinase C zeta)
- PRKD1 (protein kinase D1)
- PRKD2 (protein kinase D2)
- PRKD3 (protein kinase D3)
- RACGAP1 (Rac GTPase activating protein 1)
- RAF1 (Raf-1 proto-oncogene, serine/threonine kinase)
- RAPGEF2 (Rap guanine nucleotide exchange factor 2)
- RASGRP1 (RAS guanyl releasing protein 1)
- RASGRP2 (RAS guanyl releasing protein 2)
- RASGRP3 (RAS guanyl releasing protein 3)
- RASGRP4 (RAS guanyl releasing protein 4)
- RASSF1 (Ras association domain family member 1)
- RASSF5 (Ras association domain family member 5)
- ROCK1 (Rho associated coiled-coil containing protein kinase 1)
- ROCK2 (Rho associated coiled-coil containing protein kinase 2)
- SGMS1 (sphingomyelin synthase 1)
- SGMS2 (sphingomyelin synthase 2)
- SNTG1 (syntrophin gamma 1)
- STAC (SH3 and cysteine rich domain)
- STAC2 (SH3 and cysteine rich domain 2)
- STAC3 (SH3 and cysteine rich domain 3)
- TNS2 (tensin 2)
- TRPC3 (transient receptor potential cation channel subfamily C member 3)
- TRPC6 (transient receptor potential cation channel subfamily C member 6)
- TRPC7 (transient receptor potential cation channel subfamily C member 7)
- UNC13A (unc-13 homolog A)
- UNC13B (unc-13 homolog B)
- UNC13C (unc-13 homolog C)
- VAV1 (vav guanine nucleotide exchange factor 1)
- VAV2 (vav guanine nucleotide exchange factor 2)
- VAV3 (vav guanine nucleotide exchange factor 3)

Link: http://www.hmdb.ca/metabolites/HMDB07308
